# ABC-type heme transporter activity (GO:0015439)

Organism: Homo sapiens
Source: miEAA, GO Annotations indirect mature

microRNAs (3):
hsa-miR-1-3p, hsa-miR-26b-5p, hsa-miR-7113-5p
